Organism: Mus musculus
Source: miEAA, miRTarBase mature

microRNAs (5):
- mmu-miR-29b-3p
- mmu-miR-29b-1-5p
- mmu-miR-29a-3p
- mmu-let-7i-5p
- mmu-let-7e-5p

microRNA set: Col1a2
